TBC1D28 (Homo sapiens): relations recorded in curated interaction databases

TBC1D28 interacts with CAPS (BioGRID) [PMID 33961781]; DUSP29 (BioGRID) [PMID 33961781]; H3-4 (IntAct/BioGRID) [PMID 30021884]; KCNIP1 (BioGRID) [PMID 33961781]; PRKDC (IntAct/BioGRID) [PMID 30021884].